Organism: Xenopus tropicalis
Source: Gene Ontology annotations
Aspect: biological process
Evidence codes: IBA biological aspect of ancestor; IEA electronic annotation

Genes annotated directly (5):
- nsg1 (neuronal vesicle trafficking associated 1): acts upstream of or within, IEA | involved in, IBA
- nsg2 (neuronal vesicle trafficking associated 2): acts upstream of or within, IEA | involved in, IBA
- picalm: acts upstream of or within, IEA
- picalml: acts upstream of or within, IEA
- snap91 (synaptosome associated protein 91kDa): acts upstream of or within, IEA

Genes annotated directly: involved in, IBA (6):
gas7, hip1, fcho2, cltc, fcho1, hip1r

GO term: clathrin coat assembly
The process that results in the assembly of clathrin triskelia into the ordered structure known as a clathrin cage.
Identifier: GO:0048268
Synonyms: clathrin cage assembly
Parent terms: is a protein-containing complex assembly
